Organism: Homo sapiens
Source: ChEA3 tissue library, other lower GI
Content: genes co-expressed with the factor in samples of this tissue

Co-expressed genes (300):
SLC17A4, PLS1, HHLA2, MGAT4A, PTGER4, CLRN3, EPCAM, TDP2, ANKS4B, BNIP5, ABCG2, HNF4G, SEMA6A, LRRC66, POF1B, RAVER2, MYO5B, KBTBD11, B3GALT5, SOWAHB, CDH17, GUCY2C, PLA2G12B, TNIK, PRELID2,
TMCC3, ZZEF1, SH3BGRL2, DSC2, SOWAHA, SEMA6D, TLDC2, EPB41L3, RALGPS1, NR1H4, NHSL1, A1CF, FABP2, LRRC19, FLVCR1, GIPC2, PLD1, ACOX1, MPP7, CA13, NPY6RP, TSPAN8, AQP11, GK, PLCL2,
MXD1, TINAG, NR5A2, CARMIL1, GDA, PLAC8, IFNLR1, TDRD7, RBM47, TMEM236, CCDC68, AFG3L2, TM4SF20, SLC6A4, ADGRG7, GOLIM4, MTMR11, HSD17B11, EFL1, B3GNT7, NET1, ATP8B1, MEP1A, EPB41L4B, CYP2J2,
FUCA1, SLC7A9, GPA33, CXADR, GSTA1, TSPAN3, GBP3, SLC22A23, MYO1D, CYP3A5, ABHD3, FRMD3, RAB11FIP1, NCOA4, MYRFL, TNFRSF11A, PLCXD2, HTR4, ALDOB, SCIN, TMPRSS2, ENTPD5, GLUD1, ENPEP, KIF16B,
ADTRP, SLC27A2, PHLPP2, LGALS4, HEPACAM2, GSDMB, XK, SULT1B1, PALS1, FAM47E-STBD1, DENND1B, LY75, IYD, IRF8, MOGAT2, ACE2, WSCD1, SI, CRACD, ZG16, LNX2, CHP2, MYO1A, NEDD4L, PTPRH,
PIP5K1B, GNG12, NPNT, CRYBG1, GPR160, NDFIP2, DYRK2, ERAP1, GUCA2A, PLEKHA7, PPARA, VIL1, CEBPG, SAR1B, DDC, STK17B, GFI1, VPS13A, CHN2, AADAC, TEP1, KAT2B, VIPR1, SYTL2, SCP2,
MTTP, SLC5A12, PGCKA1, GCSAM, SLC13A1, PBLD, KIAA1671, FARP2, LGALS2, SOX6, CDKN2B, NR1I2, INAVA, CHPT1, MYORG, ATOH1, HKDC1, SDHD, CAB39, CAPN9, PPARGC1B, CASP1, KRT20, SUCLG2, SLC30A10,
ARL4A, TMIGD1, GALNT12, KDM4C, SACK1B, LEAP2, SLC36A1, ATP1A1, GPAT3, CD2AP, CRACR2A, DSG2, MUC3A, GALNT8, PFKFB2, ABHD6, TOM1L1, GCH1, DEPDC7, STX7, SEL1L3, TJP2, BCL11B, SLC2A13, CTSS,
LCT, RNF19B, HEPH, LMTK2, PFKFB4, FABP1, MEP1B, TUBAL3, CPO, BCAS1, SLC23A1, PLEKHS1, DNASE1, KLF4, VAV3, PARP12, OAT, PTPRK, FDX1, ABCD3, CTNND1, VDR, RAPGEF5, DUSP16, ELOVL7,
CYP2C19, EPB41, DPEP1, MTMR4, ADAMDEC1, AQP7, C3orf52, APPL2, CASP7, LPIN2, DLG3, SMLR1, SLMAP, TIAM2, C1orf115, NPY4R2, GSKIP, B3GNT5, SLC6A20, DPYD, PDE4DIP, ARHGEF26, VWA5A, PAPSS2, CORO2A,
CYP4F12, LCORL, GALNT7, CYP3A4, CYP2C18, KLF3, PLXNA2, PRR15L, COBL, PLEKHG6, GATM, CLCA1, BLNK, IDH3A, IRF2BP2, VPS35, NEDD9, DENND5B, USH1C, YBX2, CDS1, ANPEP, ARHGAP32, LCOR, RIPK4,
C2CD2L, MARCHF8, CAMK2G, CGN, DNMBP, PIK3CB, PTK2B, G6PC1, UBR2, SLC35D1, NBR1, RP11-314N13.10, ACKR4, SLCO2B1, CCNL1, RNF128, MBNL3, OTC, ALDH3A2, CMTM4, MICAL2, SETD3, STX3, SLC35D2, IL13RA1

Transcription factor: NR3C2 (nuclear receptor subfamily 3 group C member 2)
